epithelial tube branching involved in lung morphogenesis (GO:0060441)
Rattus norvegicus, miEAA, GO Annotations indirect mature

microRNAs (4):
rno-let-7a-5p, rno-let-7d-3p, rno-miR-200a-3p, rno-miR-101a-3p
